Transcription factor: bZIP16 (AT2G35530)
Species: Arabidopsis thaliana
Database: AGRIS AtRegNet

Confirmed direct targets, PMID 25533953 (1):
MYB83
